Organism: Homo sapiens
Source: Human Phenotype Ontology gene annotations

Genes in whose patients this phenotype was looked for and not seen (1):
- APOA4 (apolipoprotein A4): autosomal dominant tubulointerstitial kidney disease 6 (OMIM:621106, 0/1)

Phenotype: Glomerular basement membrane electron dense deposits
Electron-dense deposits in the lamina densa with a ribbon or a sausage structure.
Identifier: HP:0033499
Parent terms: is a Abnormal glomerular basement membrane morphology
